Organism: Saccharomyces cerevisiae
Source: YeastCyc, ConsensusPathDB

Genes (3):
- IDI1 (isopentenyl-diphosphate delta-isomerase IDI1)
- COQ1 (trans-hexaprenyltranstransferase)
- ERG20 (bifunctional (2E,6E)-farnesyl diphosphate synthase/dimethylallyltranstransferase)

Pathway: hexaprenyl diphosphate biosynthesis
